# JEKO1 (part 2 of 2)

Organism: Homo sapiens
Source: Harmonizome dataset CCLE Cell Line Gene CNV Profiles
Set type: cell line
Association: gene-cell line associations by copy number variation of gene across cell lines
Measurement: copy number variation by microarray

Low copy number, continued:
LILRA2, LILRA1, LILRP2, LILRB5, JRK, ACVRL1, MIR517B, MIR520G, MIR520D, KCNK9, LAIR2, KIR3DX1, E2F5, RBIS, TSPYL5, LAIR1, PNKP, KCNS2, MTERF3, ZBTB10, ERBB3, IKZF4, RPS26, ZNF7, LILRA4,
CDC42EP5, LENG9, TTYH1, LENG8, RBM12B-AS1, RBM12B, TMEM67, KCNK6, YIF1B, C19orf33, CATSPERG, PTPRH, CA1, CA13, CA3, CA2, ZFTRAF1, CHST8, HEY1, LMTK2, ZNF250, LGALS4, MTRNR2L1, FLJ36000, FAM27E5,
GMFG, LRFN1, SYCN, NCCRP1, IFNL3, FUS, CPNE3, FLJ12825, LOC644189, LOC400684, ZNF507, DPY19L3, DPRX, PSKH2, CACNG6, PEX2, DKKL1, OSR2, SLC17A7, GFY, PTH2, DDX11L10, MTLN, ZNF850, NLRP12,
EMC2, NFKBIB, CCER2, HNRNPL, ECH1, RINL, SIRT2, FFAR2, TMEM71, HPYR1, LRRC37A2, FABP5, PMP2, FABP12, FABP4, FABP9, MYADM, RANBP2, GCC2, SULT1C5P, SULT1C4, SULT1C3, HNF4G, IL7, OSCAR,
NDUFA3, LGALS7B, SBSN, KRTDAP, DMKN, TMEM64, RGPD4-DT, LRRCC1, SYBU, ZNF784, ODF1, DCAF4L2, SSC5D, SBK2, SBK3, ZNF628, ZNF546, PSMC4, ZNF780A, NAT14, ZNF780B, SHISA7, DYRK1B, ISOC2, ZNF865,
ZNF524, ITGAM, ZNF579, FIZ1, IL11, KMT5C, COX6B2, GARIN5B, TMEM190, MIR4530, ZFP36, MED29, PAF1, TMEM150B, GPIHBP1, SUPT5H, DLL3, TIMM50, PLEKHG2, RPS16, LEUTX, LGALS14, SAMD4B, CLC, SLC25A32,
PRSS8, BAALC-AS1, PRSS36, KAT8, RUSF1, EIF3K, ZNF267, ZNF790, CIBAR1, DECR1, RAI1, MIR5194, SIGLEC11, NFKBID, APLP1, KIRREL2, SDHAF1, THAP8, CLIP3, ALKBH6, WWP1, CAPNS1, NBN, LGALS16, LGALS17A,
EID2B, LOC100129935, EID2, SELENOV, LGALS13, TMEM11, HNRNPA1P10, TMC4, OSGIN2, MBOAT7, CD37, TEAD2, MIR5708, PDP1, MIR378D2, FAM86C2P, LINC03103, IZUMO2, NIPAL2, SNAR-D, SNAR-B2, SNAR-B1, LOC100500773, UQCRB, CFAP418,
PLEKHF2, NCR1, ZNF473, GEM, LOC286094, LILRB2, EPS8L1, MIR4752, CHRAC1, PPP1R12C, DNAAF3, SYT5, LRRC4B, ASPDH, JOSD2, SYT3, EMC10, NR1H2, POLD1, GARIN5A, SPIB, NAPSA, KCNC3, NAPSB, MYH14,
STMN2, COMMD5, MIR875, MIR599, MALL, SDF2L1, PAK4, TUBBP5, PKIA, SLC10A5, ZFAND1, IMPA1, MIR4472-1, KASH5, CCDC59, ZC2HC1A, FFAR3, PLEKHF1, POP4, ZNF567, C19orf12, LOC728752, ZNF566, PEPD, KRT75,
ZNF529, ZNF382, ZNF260, LOC100128682, FAHD1, MEIOB, SNX16, MIR3177, ANKRD27, FCAR, CCDC106, EPN1, ZNF581, ZNF580, LGALS7, LINC02906, UBE2S, FBL, RPL28, TMEM238, RPL35A, CTHRC1, BAALC, DRC9, KRABD5,
LMLN, MAP4K1, ACTN4, ZNF790-AS1, ANKRD18DP, KHDRBS3, NDRG1, FSBP, ANGPT1, SMIM17, ZNF470, SYNE4, ZNF71, LINC02693, LILRA5, MIR4324, CHMP4C, ZNF585B, ZNF585A, SBSPON, SLC6A16, TSHZ3, RGS22, MIR548AO, ZNF813,
LILRB4, ATF5, NDUFAF6, MATN2, TP53INP1, INTS8, CCNE2, TNNI3, MRPS28, MYBPC2, LOC100507334, SPECC1, REXO1L1P, LOC284379, GALP, MSC, CLEC11A, CACNG8, MIR935, CACNG7, RASGEF1C, LINC00254, ADAMTS16, HAGH, LIMS1,
IGFALS, SPSB3, NUBP2, HHLA1, JPT2, FRS2, KIR2DL3, FLJ46284, U2AF2, GPR32, ZNF808, SNORD88C, TRIQK, NLRP9, MAP3K10, FYTTD1, ZNF704, ZFHX4, LOC100287846, RASIP1, KCNJ14, MAMSTR, ZNF345, FUT1, IZUMO1,
CYTH2, FGF21, CNGB3, EMP3, TMEM143, ODAD1, TPD52, ZNF114, CARD8-AS1, ALG10B, ZNF835, ZFP28, ZNF420, MAG, TRPA1, LOC392232, BIRC8, FAM90A27P, VN1R4, ZNF536, ZNF845, TWF1, TPM3P9, YDJC, LINC01298,
PTDSS1, LOC100288748, ESRP1, DPY19L4, MIR3150B, MIR3150A, IFI30, CRISPLD1, PIK3R2, ZNF623, NLRP7, F2RL3, UBE2L3, SIN3B, NLRP4, ZNF331, SDC2, C19orf81, MIR3188, JUND, RYR1, LRRC25, MIR3189, GDF15, PGPEP1,
LSM4, VSTM2B, ZSCAN5B, TRAM1, SHANK1, ZNF787, ZNF444, HAS1, MIR125A, MIR99B, MIRLET7E, SPACA6, FPR1, RPL18A, JAK3, SNORA68, ZSCAN5A, MAP1S, UNC13A, FPR2, YAF2, ZCRB1, METTL25, URI1, LRRK2,
ZNF614, ZNF432, AGO2, KCNN1, JPH1, KRT85, ARRDC2, EIF3E, ABCD2, REDIC1, IL12RB1, ZNF613, ZNF350, ZNF461, ZNF615, DNAAF11, LOC100132891, ALDH3A1, LINC00293, UNKL, TSR3, CCDC154, GNPTG, UQCC4, ZNF137P,
ZNF701, BAIAP3, SNORD88A, SNORD88B, ACP4, C19orf48P, KLK3, ZNF534, SOX8, NTN5, DBP, CA11, SPHK2, RPL18, ALKAL1, ZNF347, LMTK3, FZD6, LRCH3, NPBWR1, ZNF829, CABP5, PLA2G4C, CIBAR1-DT, SYNGR4,
KDELR1, HSD17B14, BCAT2, CCN4, SOX17, DPYS, MVB12A, BST2, NXNL1, ZNF611, ZNF600, NR2F6, OCEL1, ZNF582-DT, ZNF583, USE1, MRPL34, DDA1, GTPBP3, ANO8, ZNF667-AS1, ZNF471, PLVAP, USHBP1, ANKLE1,
BABAM1, ABHD8, PGLS, SLC27A1, ZNF321P, ZNF320, RPS9, VN1R2, SNHG6, SNORD87, IRAK4, PUS7L, MROH5, OR10H5, CYP4F24P, OR10H3, PRDM14, ZFP82, MPV17L2, WIZ, MIR1470, RASAL3, PGLYRP2, TEKTL1, CASP14,
GAS7, CDH17, NLRP13, ZNF542P, ZNF473CR, OR10H4, HAUS8, LMF1, SLC1A6, LINC00661, ZNF175, LINC01530, FBXL16, LINC00905, CCDC78, CIAO3, METRN, HAGHL, ANTKMT, C8orf44, VCPIP1, TNNT1, CEACAM18, SIGLEC8, SIGLEC6,
CPQ, IQCN, OR7A5, OR7A10, OR7C1, LOC729966, SSBP4, ISYNA1, ZNF333, OR7A17, OR7C2, VXN, ADAD2, OR10H1, UCA1, TCEA1, C1QTNF8, GP6, MYBL1, SIGLEC9, SIGLEC7, INSL3, B3GNT3, CHERP, FCHO1,
C19orf44, LOC286190, LACTB2, NIBAN3, RSPO2, ZNF649, LINC00534, BET1, GNG11, STAU2, CCDC124, HLA-DQB1, KIF21A, SLC5A5, MAST3, EME2, MRPS34, NME3, CYP4F3, CYP4F22, SH3RF3, LINC01289, ZNF880, MIR643, ZNF528,
ZNF610, TMEM87B, MERTK, TFPI2, ANAPC1, MIR4652, MIR489, MIR653, HEPACAM2, LINC00967, CRH, ZIM2, PEG3-AS1, PEG3, MIMT1, ZBTB46, TRIM55, SIGLEC17P, S100A9, CD33, IGLON5, SIGLECL1, CLCN7, TMEM204, CLDND2,
C19orf84, VSIG10L, ETFB, NKG7, LIM2, SSTR5-AS1, SSTR5, KLK5, SIGLEC10, LOC100129083, KLK8, KLK9, KLK12, KLK10, KLK11, KLK14, LOC286189, KLK13, CTU1, METRNL, PHF20L1, RRS1-DT, TMEM277P, UBE2I, HOMER3,
DDX49, KLK1, COPE, KLKP1, KLK4, RUBCN, RAD54B, SPACA4, SACK1E, ZNF665, CYRIB, CYP51A1, NOTCH3, ZFAT, MRPL15, LYPLA1, PLEKHA4, PPP1R15A, KCNA7, NTF4, LIN7B, CGB8, CGB5, CGB7, CGB1,
CGB2, SNAR-G1, SNAR-G2, CGB3, LHB, SNRNP70, RUVBL2, C19orf73, TULP2, CASD1, PEG10, SGCE, COL1A2, TMEM221, CEP89, MOS, RPS20, SNORD54, ZNF667, SBF1P1, FAM32A, RAB8A, CIB3, HSH2D, BUB1,
ZNF568, COPS5, ZNF677, TCF24, PPP2R1A, ZNF836, PCMTD1, ZNF765, CSPP1, ELSPBP1, ZNF616, ZNF761, RAB3A, SNAI2, MIR639, DNAJB1, OR1I1, SMIM7, COMP, PRR25, GNG13, PTTG3P, WDR24, RP1, HACL2,
SYDE1, SNAR-F, MIR548D1, MIR548AA1, ERVV-1, ERVV-2, UBA52, REX1BD, TMEM59L, FKBP8, KXD1, CRLF1, ELL, CCDC116, RRS1, ADHFE1, WFIKKN1, METTL26, MCRIP2, RIMKLA, UBE2V2, PPIH, CALR3, SULF1, COLGALT1,
GNGT1, ERGIC2, FAR2, ZNF577, GXYLT1, PPP1R42, CARD8, DBX2, ZMYND12, PPCS, CYP4F8, ZNF766, ZNF480, GATAD1, MGC16142, PEX1, RBM48, SAMD9, SAMD9L, VPS50, CACNA1B, FAM133B, CRAMP1, SPTBN1, MTERF1,
CEBPD, KLK6, KLK7, SYT10, ATP6V1H, LINC01299, SLCO5A1, ZNF578, LGSN, ZNF415, LRRD1, EPHX3, GDF6, BRD4, SULT2B1, TPM4, FTL, MIR124-2, MIR124-2HG, ZNF160, GYS1, DHDH, CHCHD7, SDR16C5, NR2C2AP,
RFXANK, SLC7A13, PLAG1, SUGP2, EPS15L1, ALG10, HAPLN4, NCAN, TM6SF2, KLF2, LINC00968, TMEM68, ZNF702P, TGS1, ZNF816, CYP7A1, TRPM4, MMP16, ZNF816-ZNF321P, MCM4, TMEM161A, KRIT1, CLXN, MEF2B, ZFPM2,
NDUFB7, CLEC17A, NWD1, KLHL26, NLRP8, CRTC1, PPDPFL, SGK3, C8orf44-SGK3, PDE4C, CPAMD8, MCMDC2, TPSB2, TPSAB1, RHBDL1, CERS1, GDF1, BORCS8, BORCS8-MEF2B, NCOA2, LINC00251, FPR3, PPHLN1, LOC401463, BHLHE22,
PRICKLE1, GIPC1, PTGER1, ARMC1, ADGRE5, DDX39A, LOC286177, LINC00588, RACGAP1P1, EDAR, MAPK8IP3, FBLN7, CALCR, HRC, SPRYD3, AURKC, ZNF805, ZNF460, PTX4, PTK2, LINC00662, ZNF749, ZNF17, VN1R1, DNAJC5B,
RB1CC1, ST3GAL1, BSPH1, JMJD8, STUB1, UBXN2B, AKAP9, BPNT2, GRWD1, NUCB1, PDK4, PON2, ASB4, YBX1, LOC100129924, C1orf50, P3H1, CLDN19, SVBP, ERMAP, PENK, SDCBP, ANKIB1, AP1M1, GGH,
TTPA, YTHDF3, CPNE8, ARMC6, NHLRC4, PIGQ, ZNF525, VRK3, ADGRE3, TMEM38A, RGS20, MIR662, MYO9B, NKAIN3, ADGRE2, TPSD1, WDR90, RHOT2, OVCH1, DECR2, CYP7B1, MTFR1, PKN1, PDE7A, PLEKHA8P1,
CCDC30, MIR4754, ZNF497, A1BG-AS1, A1BG, ZNF837, DMAP1, CDK6, ZIM3, DUXA, ZNF264, ZNF304, TRAPPC2B, ZNF547, ZNF543, ZNF548, ZNF772, LOC100505835, LAMB3, KIR3DL3, OR10H2, PTP4A1, NSMAF, PPFIA3, BAX,
GRIN2D, SEM1, MIR591, DLX5, DLX6, DLX6-AS1, SDHAF3, TMCO2, RLF, CAP1, PON3, NDUFA13, YJEFN3, CILP2, TSSK6, PON1, STK3, ERICH1, ZNF691, ZNF582, SUGP1, CNTN1, CDC20, MED8, MPL,
ELOVL1, HYI, ZNF324B, WDR88, SLC25A42, PRR35, TMEM53, KIF2C, OPRK1, TECR, YARS2, ZNF446, SLC27A5, CHTF18, UPF1, MSLN, RDH13, SIGLEC12, ZNF416, ZIK1, ZNF134, ZNF530, ZNF586, ZNF776, FKBP1AP1,
ZNF550, ZNF549, AKAP8, UROD, TIE1, CFAP57, TMEM125, EBNA1BP2, CFAP144, C1orf210, ZSCAN22, ADCY2, RUNX1T1, GUCA2B, CCDC24, SLC6A9, ZNF256, LINC00906, UQCRFS1, LOC100507651, ASAP1, MIR5584, RPS5, TELO2, USP29,
LOC646862, ZNF584, FAM135B, PPP1R9A, LOC100506136, PPT1, ZMPSTE24, COL9A2, TOX, MAU2, SZT2, SNORD46, SNORD55, SNORD38B, SNORD38A, RPS8, LINC00235, PTHLH, MIR548H4, MIR5587, MIR3176, CAPN15, ADAMTS20, ZNF8, HECTD3,
XKR9, PKP2, ZNF324, ZNF211, ZSCAN4, ZNF773, ZNF671, AKAP8L, CCDC198, NAA30, AP5M1, ZNF83, GUCA2A, NME4, PGAP6, LOC100134368, C8orf34, MFSD2A, MIR4470, ASPH, NELL2, ARFGEF1, LINC01144, HPDL, MUTYH,
TOE1, AKR1A1, MMACHC, PRDX1, CCDC163, SLC2A1-DT, GUCD1, SNRPD3, NTM, IFT140, BEST4, DYNLT4, BTBD19, PLK3, EIF2B3, GTF2H2, ZNF682, ZNF468, ZNF274, KLF17, ARMH1, LPAR2, GMIP, PBX4, SNTG1,
B4GALT2, SKINT1L, EDN2, CITED4, ZFP69B, ZNF684, ZNF544, SLFNL1, CTPS1, SLFNL1-AS1, SCMH1, KDM7A-DT, TAFA1, PHF3, ZNF154, ZNF551, ZNF587, ZNF552, DNM1L, EXOC5, ARTN, PRKCG, SLC2A1, MRPL28, C19orf18,
ZSCAN1, LOC100128398, BMP8A, SNORA55, HEYL, ATP6V0B, MYCL, TRIT1, EFR3A, KDM7A, PREX2, GRAP, LOXHD1, ADORA2A, CCDC91, OTX2, POM121L10P, CA8, BCRP3, GGT1, LRRC75B, KDM4A-AS1, KDM4A, TMTC2, RAB2A,
MELTF-AS1, MELTF, LOC647859, L1TD1, KNCN, MKNK1-AS1, NASP, CCDC17, LINC00663, PRKDC, SLC25A13, ATP13A1, ZNF101, FOXJ3, TPH2, LYN, POM121L9P, RAB11FIP3, SMAP2, RPS15AP10, TMEM69, GPBP1L1, KLHL27, TOP1P2, MIR30C1,
MIR30E, NFYC-AS1, PIWIL3, KCNQ4, ZBTB45, ZNF419, CYP4F11, MIR548A2, KIR2DL1, ZNF587B, ST18, SLC37A3, FGD4, TM2D1, ZNF418, DPH2, HBM, HBA1, HBA2, HBQ1, LOC100130298, RAB40C, PABPC4, ZNF606, NPHP1,
PPIE, EYA2, ZNF253, EXO5, CLEC2L, KLRG2, FMC1, PTCH2, LOC100129148, LUC7L2, FMC1-LUC7L2, ATPAF1, MKNK1, MOB3C, TEX38, EFCAB14-AS1, SLC35E1, SUSD2, NSUN4, FAAH, UQCRH, TSPAN1, LRRC41, LURAP1, POMGNT1,
GGT5, MIR4468, IFT56, ZC3HAV1L, TMEM213, RABL2B, ZC3HAV1, TRIM24, LHFPL7, RIMS3, LIG1, POLR3K, SNRNP25, LY6D, UPB1, ZNF814, ZNF417, MIR4711, CYP2J2, LOC100505718, AKR1D1, SPIDR, DMBT1, ST3GAL3, NT5C1A,
ZNF135, PPIEL, CRYBB3, ANO6, DMBX1, NLRP11, PRKAA2, ZNF93, GOLT1B, TACSTD2, ZNF90, ZFP69, ZNF506, IPO13, ZNF329, ST7-AS1, ST7-OT4, ST7-OT3, WNT2, ASZ1, SLC5A9, ZNF28, RAD54L, KIAA1549, SVOPL,
ZSCAN18, TMEM117, TMTC1, NFYC, LOC100128531, ANKRD7, ZSWIM5, CYP4Z2P, CYP4B1, CYP4A11, TAL1, PDZK1IP1, CYP4Z1, PODXL, FOXE3, FOXD2-AS1, FOXD2, CMPK1, LUC7L, BMP8B, CAPZA2, SGSM1, TESK2, RFPL4A, HPCAL4,
C8B, USP32P1, PTPRF, SPX, RECQL, LDHB, CD109, EEF1A1, UBN2, SLC17A5, CYP4F2, LOC100507634, TMEM61, MIR4426, MIR4422, LINC00273, MIR490, ST7-AS2, CTTNBP2, CFTR, APOBEC3C, MTPN, LUZP6, ETNK1, C2CD5,
LOC100130880, CREB3L2, ATP6V0A4, HOOK1, C1orf87, ZNF726, ORC1, PRPF38A, CC2D1B, BTF3L4, KTI12, ZFYVE9, RPUSD1, EFCAB14, CYP4A22, LINC00853, DMRTA2, JUN, MAST2, PDZRN4, PLPP3, OXCT2, PDIA2, ARHGDIG, XKR4,
AKR1B1, MYSM1, HBZ, MIR1270, ZNF486, COA7, SLC25A51P1, ZNF493, ERI3, LINC00664, FYB2, LOC641367, ZNF100, TUT4, GPX7, SHISAL2A, PYROXD1, JUN-DT, KHDC3L, OOEP, DDX43, CGAS, MTO1, CMAS, RNF220,
SEC14L2, CCDC157, KIAA1656, RNF215, MTFP1, BSND, FAM151A, ZNF430, HIPK2, NUP62, IL4I1, GATAD2A, PARP12, FAM180A, PAG1, MIR761, HAVCR1P1, MPG, TXNDC12, RAB3B, MAGOH, CZIB, CPT2, NPRL3, ZNF85,
DYNC1I1, LYNX1, ECHDC2, ZYG11A, FUT2BP, OTX2-AS1, SPATA32, MAP3K14-AS1, OSM, CASTOR1, LIF, TSNARE1, SF3A1, PPM1F, ZNF714, TBC1D10A, ZNF431, TOP3B, CRYBB2, HYAL6P, HYAL4, NDUFA5, LMOD2, TAS2R16, ASB15,
RNF11, ZNF708, COL12A1, LOC100506804, COX7A2, C8A, CNBD1, ARHGAP27, KCNJ8, MORC2-AS1, TTC4, TRIM28, DPPA5, IAPP, BPGM, MORC2, WNT16, FAM110B, MROH7, USP24, APOBEC3D, TTC39A, KHDC1, FBXW4P1, PTN,
MIR4282, ZNF681, SLC35E4, SEC14L4, SDC4P, KHDC1L, SEC14L3, SEC14L6, TCN2, PES1, SLC2A11, MIF, MIR3200, MIF-AS1, AKR1B10, AKR1B15, KIAA1671, WDR91, CYREN, TMEM140, STMP1, CALD1, STRA8, TBXAS1, DLEU2L,
ZNF626, CHCHD10, C22orf15, MMP11, VPREB3, ZNF70, PODN, DRICH1, UQCR10, TMEM229A, ASCC2, ZNF254, SPAM1, RHBDF1, LOC100507564, FLJ40288, MIR30A, RFPL1S, RFPL1, MIR3653, SNORD125, AP1B1, MTMR3, VPS13B, MAP3K14,
FMNL1, ZNF43, RGS11, FEZF1, FEZF1-AS1, CAV2, CAV1, WASL, IQUB, ZYG11B, CHD7, ZNF738, SLC35B4, CDC50A, ABCC9, YPEL1, MROH7-TTC4, KLK2, CHMP2A, SLCO1A2, MIR5095, MIR30C2, OGFRL1, NIPSNAP1, ASB17,
ING3, DIO1, YIPF1, IFT25, TTC22, TMEM59, CYB5R5, MRPL37, MIR4781, LDLRAD1, TCEANC2, LRRC42, CES5AP1, ZDHHC8BP, CPED1, LHX8, SLC35F4, ACADM, RPSA2, HORMAD2, DUSP18, GAL3ST1, USP1, ALG6, FOXD3,
OSBP2, DMRTB1, SLC25A3P1, AGBL3, OSBPL9, TSPAN12, SLC13A4, TUG1, PIGK, ACR, RGL4, FCGBP, ZMAT5, CACNA2D1, ZNF98, ZNF729, CABP7, ZNF492, GOLGA2P9, SPECC1L
